GO term: sneeze reflex
Species: Sus scrofa
Database: Gene Ontology annotations
Description: A reflex process that expels air forcibly from the mouth and nose in an explosive, spasmodic involuntary action resulting chiefly from irritation of the nasal mucous membrane.
Identifier: GO:0160023
Synonyms: sternutation
Parent terms: is a reflex
Aspect: biological process
Evidence codes: IBA biological aspect of ancestor; IEA electronic annotation; ISS sequence or structural similarity

Genes annotated directly (2):
- NMBR (neuromedin B receptor): involved in, IEA; ISS
- NMB (neuromedin B): involved in, ISS; IBA
